# Takeda103A

Organism: Homo sapiens
Source: Probes & Drugs

Targets (5):
- GRK1 (G protein-coupled receptor kinase 1): biochemical pActivity 5.05
- GRK2 (G protein-coupled receptor kinase 2): biochemical pActivity 7.7; cellular pActivity 7.7
- GRK5 (G protein-coupled receptor kinase 5): biochemical pActivity 5.66
- PRKCA (protein kinase C alpha): biochemical pActivity 6.6
- ROCK2 (Rho associated coiled-coil containing protein kinase 2): biochemical pActivity 6.72
